Organism: Homo sapiens
Source: Enrichr library PanglaoDB Augmented 2021
Set type: marker genes of a cell type
Resource: https://panglaodb.se/

Genes (107):
- ACTL6B (actin like 6B)
- ADCYAP1R1 (ADCYAP receptor type I)
- ADGRA1 (adhesion G protein-coupled receptor A1)
- AMER2 (APC membrane recruitment protein 2)
- ASIC2 (acid sensing ion channel subunit 2)
- ASTN1 (astrotactin 1)
- ATCAY (ATCAY kinesin light chain interacting caytaxin)
- ATP2B3 (ATPase plasma membrane Ca2+ transporting 3)
- BRINP2 (BMP/retinoic acid inducible neural specific 2)
- BSN (bassoon presynaptic cytomatrix protein)
- C11orf87 (chromosome 11 open reading frame 87)
- CA10 (carbonic anhydrase 10 (inactive))
- CACNA1B (calcium voltage-gated channel subunit alpha1 B)
- CACNG3 (calcium voltage-gated channel auxiliary subunit gamma 3)
- CADPS (calcium dependent secretion activator)
- CAMK2A (calcium/calmodulin dependent protein kinase II alpha)
- CDH22 (cadherin 22)
- CELF3 (CUGBP Elav-like family member 3)
- CELF4 (CUGBP Elav-like family member 4)
- CELF5 (CUGBP Elav-like family member 5)
- CLVS2 (clavesin 2)
- CNTN2 (contactin 2)
- CNTNAP5 (contactin associated protein family member 5)
- CPLX2 (complexin 2)
- CSRNP3 (cysteine and serine rich nuclear protein 3)
- CTNNA2 (catenin alpha 2)
- DIRAS2 (DIRAS family GTPase 2)
- DLG2 (discs large MAGUK scaffold protein 2)
- ELAVL3 (ELAV like RNA binding protein 3)
- FRRS1L (ferric chelate reductase 1 like)
- FUT9 (fucosyltransferase 9)
- GABRA1 (gamma-aminobutyric acid type A receptor subunit alpha1)
- GABRA2 (gamma-aminobutyric acid type A receptor subunit alpha2)
- GABRG1 (gamma-aminobutyric acid type A receptor subunit gamma1)
- GABRG2 (gamma-aminobutyric acid type A receptor subunit gamma2)
- GAD2 (glutamate decarboxylase 2)
- GAP43 (growth associated protein 43)
- GLS (glutaminase)
- GRIA1 (glutamate ionotropic receptor AMPA type subunit 1)
- GRIA2 (glutamate ionotropic receptor AMPA type subunit 2)
- GRIA4 (glutamate ionotropic receptor AMPA type subunit 4)
- GRIN1 (glutamate ionotropic receptor NMDA type subunit 1)
- GRIN2A (glutamate ionotropic receptor NMDA type subunit 2A)
- GRIN2B (glutamate ionotropic receptor NMDA type subunit 2B)
- GRM1 (glutamate metabotropic receptor 1)
- GRM3 (glutamate metabotropic receptor 3)
- GRM5 (glutamate metabotropic receptor 5)
- HPCA (hippocalcin)
- HTR5A (5-hydroxytryptamine receptor 5A)
- KCNC1 (potassium voltage-gated channel subfamily C member 1)
- KCNC2 (potassium voltage-gated channel subfamily C member 2)
- KCNJ9 (potassium inwardly rectifying channel subfamily J member 9)
- KCTD16 (potassium channel tetramerization domain containing 16)
- LRRTM3 (leucine rich repeat transmembrane neuronal 3)
- LSAMP (limbic system associated membrane protein)
- MAGI2 (membrane associated guanylate kinase, WW and PDZ domain containing 2)
- MEIS2 (Meis homeobox 2)
- MMD2 (monocyte to macrophage differentiation associated 2)
- NCAN (neurocan)
- NDRG4 (NDRG family member 4)
- NEUROD6 (neuronal differentiation 6)
- NOL4 (nucleolar protein 4)
- NRXN1 (neurexin 1)
- NTRK3 (neurotrophic receptor tyrosine kinase 3)
- NXPH1 (neurexophilin 1)
- OLFM3 (olfactomedin 3)
- OPCML (opioid binding protein/cell adhesion molecule like)
- PAK5 (p21 (RAC1) activated kinase 5)
- PHYHIPL (phytanoyl-CoA 2-hydroxylase interacting protein like)
- PPFIA2 (PPFI scaffold protein A2)
- PSD2 (pleckstrin and Sec7 domain containing 2)
- PTPN5 (protein tyrosine phosphatase non-receptor type 5)
- RBFOX1 (RNA binding fox-1 homolog 1)
- RGS8 (regulator of G protein signaling 8)
- RIT2 (Ras like without CAAX 2)
- SCN1A (sodium voltage-gated channel alpha subunit 1)
- SCN2A (sodium voltage-gated channel alpha subunit 2)
- SCN3B (sodium voltage-gated channel beta subunit 3)
- SCRT1 (scratch family transcriptional repressor 1)
- SLC17A6 (solute carrier family 17 member 6)
- SLC17A7 (solute carrier family 17 member 7)
- SLC17A8 (solute carrier family 17 member 8)
- SLC1A1 (solute carrier family 1 member 1)
- SLC1A2 (solute carrier family 1 member 2)
- SLC1A6 (solute carrier family 1 member 6)
- SLC6A1 (solute carrier family 6 member 1)
- SLC8A2 (solute carrier family 8 member A2)
- SLITRK1 (SLIT and NTRK like family member 1)
- SNAP25 (synaptosome associated protein 25)
- SNAP91 (synaptosome associated protein 91)
- SPHKAP (SPHK1 interactor, AKAP domain containing)
- SRRM4 (serine/arginine repetitive matrix 4)
- ST8SIA3 (ST8 alpha-N-acetyl-neuraminide alpha-2,8-sialyltransferase 3)
- STMN2 (stathmin 2)
- STMN4 (stathmin 4)
- SYNPR (synaptoporin)
- TCEAL6 (transcription elongation factor A like 6)
- TMEM130 (transmembrane protein 130)
- TMEM132B (transmembrane protein 132B)
- TMEM151B (transmembrane protein 151B)
- TMEM196 (transmembrane protein 196)
- TNR (tenascin R)
- TRPM3 (transient receptor potential cation channel subfamily M member 3)
- TTBK1 (tau tubulin kinase 1)
- UNC13A (unc-13 homolog A)
- UNC79 (unc-79 subunit of NALCN channel complex)
- VSTM2A (V-set and transmembrane domain containing 2A)

Set: Glutaminergic Neurons
